GO term: peptidyl-dipeptidase inhibitor activity
Species: Homo sapiens
Database: Gene Ontology annotations
Description: Binds to and stops, prevents or reduces the activity of a peptidyl-dipeptidase. Peptidyl-dipeptidase activity catalyzes the release of C-terminal dipeptides from a polypeptide chain.
Identifier: GO:0060422
Parent terms: is a peptidase inhibitor activity
Aspect: molecular function
Evidence codes: IDA direct assay

Genes annotated directly (1):
- GPC3 (glypican 3): enables, IDA PMID:17549790
